# box C/D snoRNP assembly

Organism: Bos taurus
Source: Gene Ontology annotations
Aspect: biological process
Evidence codes: IBA biological aspect of ancestor; IEA electronic annotation; ISS sequence or structural similarity

The aggregation, arrangement and bonding together of proteins and a box C/D snoRNA to form a box C/D small nucleolar ribonucleoprotein (snoRNP) complex.

Genes annotated directly (7):
- NOPCHAP1 (NOP protein chaperone 1): involved in, IEA; ISS; IBA
- NUFIP1 (nuclear FMR1 interacting protein 1): involved in, IBA; IEA
- PIH1D1 (PIH1 domain containing 1): involved in, IEA; IBA
- PIH1D2 (PIH1 domain containing 2): involved in, IBA
- RUVBL2 (RuvB like AAA ATPase 2): involved in, IBA
- TAF9 (TATA-box binding protein associated factor 9): involved in, IEA
- ZNHIT3 (zinc finger HIT-type containing 3): involved in, IBA

Identifier: GO:0000492
Synonyms: box C/D small nucleolar ribonucleoprotein complex assembly
Parent terms: is a small nucleolar ribonucleoprotein complex assembly
